# MIR2052HG (MIR2052 host gene)

Organism: Homo sapiens
Source: LncTarD

Positively regulated targets (1):
- LMTK3 (lemur tail kinase 3): Breast cancer, histone modification;transcriptional regulation, cancer progression(+); PMID 30944027
